CCR4-NOT complex
Caenorhabditis elegans, Gene Ontology annotations

The Ccr4-Not complex is an eukaryotically conserved deadenylase that can initiate cytoplasmic mRNA decay, and reduce translation by releasing poly(A)-binding protein (Pab1/PABPC1). Ccr4-Not contains seven core subunits, including two poly(A)-specific exonucleases, Ccr4/CNOT6/CNOT6L and Caf1/Pop2/CNOT7/CNOT8.

Identifier: GO:0030014
Parent terms: is a intracellular protein-containing complex
Child terms with annotated genes: CCR4-NOT core complex (8)
Aspect: cellular component
Evidence codes: IBA biological aspect of ancestor; IDA direct assay; IEA electronic annotation

Genes annotated directly (6):
- ccf-1 (CCR4-NOT transcription complex subunit 7): part of, IDA PMID:23843623; IEA
- ccr-4 (poly(A)-specific ribonuclease): part of, IBA
- let-711 (CCR4-NOT transcription complex subunit let-711): part of, IDA PMID:23843623; IEA
- ntl-11 (CCR4-NOT transcription complex subunit 11;uncharacterized protein): part of, IEA; IBA
- ntl-4 (CCR4-NOT transcription complex subunit 4): part of, IEA; IBA
- ntl-9 (CCR4-NOT transcription complex subunit 9): part of, IEA

Further genes annotated to more specific terms (3):
- ntl-2.1 (NOT2/NOT3/NOT5 C-terminal domain-containing protein)
- ntl-2.2 (NOT2/NOT3/NOT5 C-terminal domain-containing protein)
- ntl-3 (NOT2/NOT3/NOT5 C-terminal domain-containing protein;Not3 domain-containing protein)
